Organism: Danio rerio
Source: ZFIN single-gene phenotypes, by affected structure or process
Aspect: biological process

Genes whose perturbation gives this phenotype (1):
- spo11 (SPO11 initiator of meiotic double stranded breaks): (process quality) spo11<uc73/uc73> (AB) ZDB-PUB-190118-6

Phenotype: synaptonemal complex organization
A process that is carried out at the cellular level which results in the assembly, arrangement of constituent parts, or disassembly of a synaptonemal complex. A synaptonemal complex is a proteinaceous scaffold formed between homologous chromosomes during meiosis.
Identifier: GO:0070193
Synonyms: synaptonemal complex organisation
Parent terms: is a chromosome organization
